negative regulation of interleukin-13 production
Mus musculus, Gene Ontology annotations

Any process that stops, prevents, or reduces the frequency, rate, or extent of interleukin-13 production.

Identifier: GO:0032696
Synonyms: down regulation of interleukin-13 production; down-regulation of interleukin-13 production; downregulation of interleukin-13 production; negative regulation of IL-13 production
Parent terms: is a negative regulation of cytokine production; is a regulation of interleukin-13 production
Regulates: negatively regulates interleukin-13 production
Aspect: biological process
Evidence codes: IDA direct assay; IMP mutant phenotype; ISO sequence orthology

Genes annotated directly (5):
- Lilra5 (leukocyte immunoglobulin-like receptor, subfamily A (with TM domain), member 5): involved in, ISO
- Arg2 (arginase type II): involved in, IMP PMID:27214549
- Tnfrsf21 (tumor necrosis factor receptor superfamily, member 21): involved in, IMP PMID:11485735
- Lef1 (lymphoid enhancer binding factor 1): involved in, ISO
- Scgb1a1 (secretoglobin, family 1A, member 1): acts upstream of or within, IDA (negatively regulates interleukin-13 production) PMID:15356574; IMP (negatively regulates interleukin-13 production) PMID:15356574
